# SUMO1

Organism: Homo sapiens
Source: miEAA, miRTarBase mature

microRNAs (124):
- hsa-let-7a-5p
- hsa-let-7b-5p
- hsa-let-7c-5p
- hsa-let-7d-5p
- hsa-let-7e-5p
- hsa-let-7f-5p
- hsa-let-7g-5p
- hsa-let-7i-5p
- hsa-miR-106a-3p
- hsa-miR-1207-5p
- hsa-miR-122-5p
- hsa-miR-1249-5p
- hsa-miR-125a-3p
- hsa-miR-1275
- hsa-miR-1296-3p
- hsa-miR-1321
- hsa-miR-1343-5p
- hsa-miR-149-3p
- hsa-miR-194-3p
- hsa-miR-202-3p
- hsa-miR-203a-3p
- hsa-miR-205-3p
- hsa-miR-211-3p
- hsa-miR-24-3p
- hsa-miR-3074-3p
- hsa-miR-30a-3p
- hsa-miR-30d-3p
- hsa-miR-30e-3p
- hsa-miR-3150a-3p
- hsa-miR-3153
- hsa-miR-3154
- hsa-miR-3175
- hsa-miR-3179
- hsa-miR-3606-3p
- hsa-miR-3688-3p
- hsa-miR-383-3p
- hsa-miR-3934-5p
- hsa-miR-4276
- hsa-miR-4284
- hsa-miR-431-3p
- hsa-miR-4424
- hsa-miR-4434
- hsa-miR-4447
- hsa-miR-4450
- hsa-miR-4458
- hsa-miR-4472
- hsa-miR-4474-5p
- hsa-miR-4481
- hsa-miR-4500
- hsa-miR-4510
- hsa-miR-4516
- hsa-miR-4525
- hsa-miR-4534
- hsa-miR-4665-5p
- hsa-miR-4677-3p
- hsa-miR-4679
- hsa-miR-4716-3p
- hsa-miR-4723-5p
- hsa-miR-4728-5p
- hsa-miR-4736
- hsa-miR-4739
- hsa-miR-4745-5p
- hsa-miR-4756-5p
- hsa-miR-4763-3p
- hsa-miR-491-5p
- hsa-miR-5010-5p
- hsa-miR-504-3p
- hsa-miR-5093
- hsa-miR-513a-3p
- hsa-miR-513c-3p
- hsa-miR-552-3p
- hsa-miR-5585-3p
- hsa-miR-5681a
- hsa-miR-5693
- hsa-miR-5698
- hsa-miR-5700
- hsa-miR-5703
- hsa-miR-603
- hsa-miR-6076
- hsa-miR-6127
- hsa-miR-6129
- hsa-miR-6130
- hsa-miR-6133
- hsa-miR-624-5p
- hsa-miR-625-5p
- hsa-miR-6514-5p
- hsa-miR-654-3p
- hsa-miR-6731-5p
- hsa-miR-6733-5p
- hsa-miR-6739-5p
- hsa-miR-6756-5p
- hsa-miR-6757-3p
- hsa-miR-6763-5p
- hsa-miR-6766-5p
- hsa-miR-6770-5p
- hsa-miR-6782-5p
- hsa-miR-6785-5p
- hsa-miR-6794-5p
- hsa-miR-6795-5p
- hsa-miR-6797-3p
- hsa-miR-6797-5p
- hsa-miR-6804-5p
- hsa-miR-6825-5p
- hsa-miR-6857-5p
- hsa-miR-6868-5p
- hsa-miR-6870-5p
- hsa-miR-6873-5p
- hsa-miR-6878-5p
- hsa-miR-6883-5p
- hsa-miR-6887-5p
- hsa-miR-7111-5p
- hsa-miR-7150
- hsa-miR-764
- hsa-miR-7845-5p
- hsa-miR-7977
- hsa-miR-8068
- hsa-miR-8076
- hsa-miR-8082
- hsa-miR-8085
- hsa-miR-877-3p
- hsa-miR-9-5p
- hsa-miR-92a-2-5p
- hsa-miR-939-5p
- hsa-miR-98-5p
